Curated gene-disease associations, DisGeNET
Organism: Homo sapiens

Deafness, Autosomal Recessive 37: MYO6
Deafness, Autosomal Recessive 53: COL11A2
Deafness, Autosomal Recessive 67: LHFPL5
Deafness, Autosomal Recessive 7: TMC1
Deafness, Autosomal Recessive 79: TPRN
Deafness, Autosomal Recessive 9: OTOF
Deafness, Congenital Heart Defects, and Posterior Embryotoxon: JAG1
Deafness, Congenital, and Onychodystrophy, Autosomal Dominant: ATP6V1B2
Deafness, Congenital, with Inner Ear Agenesis, Microtia, and Microdontia: FGF3
Deafness, Sensorineural, And Male Infertility: STRC, CATSPER2
Deafness, Sudden: MTHFR
Deafness, autosomal dominant nonsyndromic sensorineural 17: MYH9
Deafness, autosomal dominant nonsyndromic sensorineural 22: MYO6
Deafness, congenital onychodystrophy, recessive form: TBC1D24
Deafness, prelingual, profound (affects all frequencies): EPS8
Deafness, profound, by 6th decade: ACTG1
Decreased level of plasminogen: PLG
Decreased nerve conduction velocity: ABHD12
Decreased serum complement C4b: C4B
Deep seated dermatophytosis: CARD9
Deficiency of 3-oxoacid CoA-transferase: OXCT1
Deficiency of Platelet Glycoprotein 1b: GP1BA, GP1BB, GP9
Deficiency of Uroporphyrinogen III Synthase: UROS, GATA1
Deficiency of acetyl-CoA acetyltransferase: ACAT1
Deficiency of aromatic-L-amino-acid decarboxylase: DDC
Deficiency of bisphosphoglycerate mutase: BPGM
Deficiency of butyryl-CoA dehydrogenase: ACADS
Deficiency of dihydrofolate reductase: DHFR
Deficiency of fructokinase: KHK
Deficiency of galactokinase: GALK1, GALE, GALT
Deficiency of glucose-6-phosphate dehydrogenase: G6PD
Deficiency of glutamate decarboxylase: PLPBP, SLC13A5
Deficiency of glycerol kinase: GK
Deficiency of iodide peroxidase (disorder): TPO
Deficiency of maleylacetoacetate isomerase: GSTZ1
Deficiency of mevalonate kinase: MVK, HMGCR
Deficiency of phosphoglycerate kinase: PGK1
Deficiency of phosphoserine phosphatase: PSPH
Deficiency of prolidase: PEPD
Deficiency of pyruvate kinase: PKLR
